High confidence MirGeneDB
Homo sapiens, miEAA, MirGeneDB High confidence precursor

microRNAs (505):
hsa-let-7a-1, hsa-let-7a-2, hsa-let-7a-3, hsa-let-7b, hsa-let-7c, hsa-let-7d, hsa-let-7e, hsa-let-7f-1, hsa-let-7f-2, hsa-let-7g, hsa-let-7i, hsa-mir-1-1, hsa-mir-1-2, hsa-mir-100, hsa-mir-101-1, hsa-mir-101-2, hsa-mir-103a-1, hsa-mir-103a-2, hsa-mir-105-1, hsa-mir-105-2, hsa-mir-106a, hsa-mir-106b, hsa-mir-107, hsa-mir-10a, hsa-mir-10b,
hsa-mir-1180, hsa-mir-1185-1, hsa-mir-1185-2, hsa-mir-1193, hsa-mir-1197, hsa-mir-122, hsa-mir-124-1, hsa-mir-124-2, hsa-mir-124-3, hsa-mir-1247, hsa-mir-1249, hsa-mir-1251, hsa-mir-1252, hsa-mir-125a, hsa-mir-125b-1, hsa-mir-125b-2, hsa-mir-126, hsa-mir-1264, hsa-mir-1266, hsa-mir-1269a, hsa-mir-127, hsa-mir-1270, hsa-mir-1271, hsa-mir-1276, hsa-mir-1277,
hsa-mir-1278, hsa-mir-128-1, hsa-mir-128-2, hsa-mir-1283-1, hsa-mir-1283-2, hsa-mir-1286, hsa-mir-1287, hsa-mir-129-1, hsa-mir-129-2, hsa-mir-1294, hsa-mir-1295b, hsa-mir-1296, hsa-mir-1298, hsa-mir-1301, hsa-mir-1306, hsa-mir-1307, hsa-mir-130a, hsa-mir-130b, hsa-mir-132, hsa-mir-1323, hsa-mir-133a-1, hsa-mir-133a-2, hsa-mir-133b, hsa-mir-134, hsa-mir-1343,
hsa-mir-135a-1, hsa-mir-135a-2, hsa-mir-135b, hsa-mir-136, hsa-mir-137, hsa-mir-138-1, hsa-mir-138-2, hsa-mir-139, hsa-mir-140, hsa-mir-141, hsa-mir-142, hsa-mir-143, hsa-mir-144, hsa-mir-145, hsa-mir-146a, hsa-mir-146b, hsa-mir-147b, hsa-mir-148a, hsa-mir-148b, hsa-mir-149, hsa-mir-150, hsa-mir-151a, hsa-mir-152, hsa-mir-153-1, hsa-mir-153-2,
hsa-mir-154, hsa-mir-155, hsa-mir-15a, hsa-mir-15b, hsa-mir-16-1, hsa-mir-16-2, hsa-mir-17, hsa-mir-181a-1, hsa-mir-181a-2, hsa-mir-181b-1, hsa-mir-181b-2, hsa-mir-181c, hsa-mir-181d, hsa-mir-182, hsa-mir-183, hsa-mir-184, hsa-mir-185, hsa-mir-186, hsa-mir-187, hsa-mir-188, hsa-mir-18a, hsa-mir-18b, hsa-mir-1908, hsa-mir-190a, hsa-mir-190b,
hsa-mir-191, hsa-mir-1910, hsa-mir-1911, hsa-mir-1912, hsa-mir-1913, hsa-mir-1914, hsa-mir-192, hsa-mir-193a, hsa-mir-193b, hsa-mir-194-1, hsa-mir-194-2, hsa-mir-195, hsa-mir-196a-1, hsa-mir-196a-2, hsa-mir-196b, hsa-mir-197, hsa-mir-199a-1, hsa-mir-199a-2, hsa-mir-199b, hsa-mir-19a, hsa-mir-19b-1, hsa-mir-19b-2, hsa-mir-200a, hsa-mir-200b, hsa-mir-200c,
hsa-mir-202, hsa-mir-203a, hsa-mir-204, hsa-mir-205, hsa-mir-206, hsa-mir-208a, hsa-mir-208b, hsa-mir-20a, hsa-mir-20b, hsa-mir-21, hsa-mir-210, hsa-mir-211, hsa-mir-2114, hsa-mir-2115, hsa-mir-2116, hsa-mir-212, hsa-mir-214, hsa-mir-215, hsa-mir-216a, hsa-mir-216b, hsa-mir-217, hsa-mir-218-1, hsa-mir-218-2, hsa-mir-219a-1, hsa-mir-219a-2,
hsa-mir-219b, hsa-mir-22, hsa-mir-221, hsa-mir-222, hsa-mir-223, hsa-mir-224, hsa-mir-2276, hsa-mir-2355, hsa-mir-23a, hsa-mir-23b, hsa-mir-24-1, hsa-mir-24-2, hsa-mir-2467, hsa-mir-25, hsa-mir-26a-1, hsa-mir-26a-2, hsa-mir-26b, hsa-mir-27a, hsa-mir-27b, hsa-mir-28, hsa-mir-296, hsa-mir-299, hsa-mir-29a, hsa-mir-29b-1, hsa-mir-29b-2,
hsa-mir-29c, hsa-mir-301a, hsa-mir-301b, hsa-mir-302a, hsa-mir-302b, hsa-mir-302c, hsa-mir-302d, hsa-mir-3065, hsa-mir-30a, hsa-mir-30b, hsa-mir-30c-1, hsa-mir-30c-2, hsa-mir-30d, hsa-mir-30e, hsa-mir-31, hsa-mir-3126, hsa-mir-3127, hsa-mir-3136, hsa-mir-3138, hsa-mir-3140, hsa-mir-3144, hsa-mir-3145, hsa-mir-3146, hsa-mir-3173, hsa-mir-3174,
hsa-mir-3180-1, hsa-mir-3180-2, hsa-mir-3180-3, hsa-mir-3187, hsa-mir-3194, hsa-mir-32, hsa-mir-3200, hsa-mir-320a, hsa-mir-320b-1, hsa-mir-320b-2, hsa-mir-320c-1, hsa-mir-320c-2, hsa-mir-323a, hsa-mir-323b, hsa-mir-324, hsa-mir-325, hsa-mir-326, hsa-mir-328, hsa-mir-329-1, hsa-mir-329-2, hsa-mir-330, hsa-mir-331, hsa-mir-335, hsa-mir-337, hsa-mir-338,
hsa-mir-339, hsa-mir-33a, hsa-mir-33b, hsa-mir-340, hsa-mir-342, hsa-mir-345, hsa-mir-346, hsa-mir-34a, hsa-mir-34b, hsa-mir-34c, hsa-mir-361, hsa-mir-3611, hsa-mir-3613, hsa-mir-3617, hsa-mir-3619, hsa-mir-362, hsa-mir-3622a, hsa-mir-363, hsa-mir-365a, hsa-mir-365b, hsa-mir-3663, hsa-mir-367, hsa-mir-369, hsa-mir-3690-1, hsa-mir-370,
hsa-mir-371a, hsa-mir-372, hsa-mir-373, hsa-mir-374a, hsa-mir-374b, hsa-mir-375, hsa-mir-376a-1, hsa-mir-376a-2, hsa-mir-376b, hsa-mir-376c, hsa-mir-377, hsa-mir-378a, hsa-mir-379, hsa-mir-380, hsa-mir-381, hsa-mir-382, hsa-mir-383, hsa-mir-3909, hsa-mir-3924, hsa-mir-3934, hsa-mir-3942, hsa-mir-3944, hsa-mir-409, hsa-mir-410, hsa-mir-411,
hsa-mir-412, hsa-mir-421, hsa-mir-423, hsa-mir-424, hsa-mir-425, hsa-mir-429, hsa-mir-431, hsa-mir-432, hsa-mir-433, hsa-mir-4424, hsa-mir-448, hsa-mir-449a, hsa-mir-449b, hsa-mir-449c, hsa-mir-450a-1, hsa-mir-450a-2, hsa-mir-450b, hsa-mir-451a, hsa-mir-452, hsa-mir-4524a, hsa-mir-454, hsa-mir-455, hsa-mir-4637, hsa-mir-4661, hsa-mir-4662b,
hsa-mir-4664, hsa-mir-4677, hsa-mir-4731, hsa-mir-4766, hsa-mir-483, hsa-mir-485, hsa-mir-486-1, hsa-mir-487a, hsa-mir-487b, hsa-mir-488, hsa-mir-489, hsa-mir-490, hsa-mir-491, hsa-mir-493, hsa-mir-494, hsa-mir-495, hsa-mir-496, hsa-mir-497, hsa-mir-498, hsa-mir-499a, hsa-mir-500a, hsa-mir-500b, hsa-mir-501, hsa-mir-502, hsa-mir-503,
hsa-mir-504, hsa-mir-505, hsa-mir-506, hsa-mir-507, hsa-mir-508, hsa-mir-509-1, hsa-mir-509-2, hsa-mir-509-3, hsa-mir-510, hsa-mir-511, hsa-mir-512-1, hsa-mir-512-2, hsa-mir-513a-1, hsa-mir-513a-2, hsa-mir-513b, hsa-mir-513c, hsa-mir-514a-1, hsa-mir-514a-2, hsa-mir-514a-3, hsa-mir-514b, hsa-mir-515-1, hsa-mir-515-2, hsa-mir-516a-1, hsa-mir-516a-2, hsa-mir-516b-1,
hsa-mir-516b-2, hsa-mir-517a, hsa-mir-517b, hsa-mir-517c, hsa-mir-518a-1, hsa-mir-518a-2, hsa-mir-518b, hsa-mir-518c, hsa-mir-518d, hsa-mir-518e, hsa-mir-518f, hsa-mir-519a-1, hsa-mir-519a-2, hsa-mir-519b, hsa-mir-519c, hsa-mir-519d, hsa-mir-519e, hsa-mir-520a, hsa-mir-520b, hsa-mir-520c, hsa-mir-520d, hsa-mir-520e, hsa-mir-520f, hsa-mir-520g, hsa-mir-520h,
hsa-mir-521-1, hsa-mir-521-2, hsa-mir-522, hsa-mir-523, hsa-mir-524, hsa-mir-525, hsa-mir-526a-1, hsa-mir-526a-2, hsa-mir-526b, hsa-mir-527, hsa-mir-532, hsa-mir-539, hsa-mir-541, hsa-mir-542, hsa-mir-543, hsa-mir-544a, hsa-mir-545, hsa-mir-550a-1, hsa-mir-550a-2, hsa-mir-550a-3, hsa-mir-551a, hsa-mir-551b, hsa-mir-552, hsa-mir-556, hsa-mir-5579,
hsa-mir-5581, hsa-mir-5586, hsa-mir-561, hsa-mir-5683, hsa-mir-5687, hsa-mir-574, hsa-mir-576, hsa-mir-577, hsa-mir-579, hsa-mir-580, hsa-mir-582, hsa-mir-584, hsa-mir-585, hsa-mir-589, hsa-mir-590, hsa-mir-592, hsa-mir-598, hsa-mir-599, hsa-mir-605, hsa-mir-615, hsa-mir-616, hsa-mir-624, hsa-mir-628, hsa-mir-629, hsa-mir-642a,
hsa-mir-651, hsa-mir-652, hsa-mir-653, hsa-mir-654, hsa-mir-655, hsa-mir-656, hsa-mir-660, hsa-mir-670, hsa-mir-671, hsa-mir-6715a, hsa-mir-675, hsa-mir-676, hsa-mir-7-1, hsa-mir-7-2, hsa-mir-7-3, hsa-mir-708, hsa-mir-7151, hsa-mir-744, hsa-mir-758, hsa-mir-760, hsa-mir-766, hsa-mir-769, hsa-mir-770, hsa-mir-7854, hsa-mir-802,
hsa-mir-873, hsa-mir-874, hsa-mir-875, hsa-mir-876, hsa-mir-877, hsa-mir-885, hsa-mir-887, hsa-mir-888, hsa-mir-889, hsa-mir-890, hsa-mir-892a, hsa-mir-892b, hsa-mir-892c, hsa-mir-9-1, hsa-mir-9-2, hsa-mir-9-3, hsa-mir-92a-1, hsa-mir-92a-2, hsa-mir-92b, hsa-mir-93, hsa-mir-934, hsa-mir-935, hsa-mir-944, hsa-mir-95, hsa-mir-96,
hsa-mir-98, hsa-mir-9851, hsa-mir-99a, hsa-mir-99b, None
